# sensitive to Calcofluor White

Organism: Schizosaccharomyces pombe
Source: PomBase single-locus phenotype annotations

A phenotype observed in the vegetative growth phase of the life cycle in which cells show increased sensitivity to Calcofluor White. Cells stop growing (and may die) at a concentration of Calcofluor White that allows wild type cells to grow.

Genes whose perturbation gives this phenotype (202):
- abp2: abp2delta (deletion, cell growth assay) PMID:37787768
- ade7: ade7delta (deletion, cell growth assay) PMID:37787768
- agl1: agl1delta (deletion, cell growth assay) PMID:37787768
- alg6: alg6delta (deletion, cell growth assay) PMID:37787768
- ams2: ams2delta (deletion, cell growth assay) PMID:25552606
- ani1: ani1delta (deletion, cell growth assay) PMID:37787768
- arg5: arg5delta (deletion, cell growth assay) PMID:37787768
- arp42: arp42delta (deletion, cell growth assay) PMID:37787768
- art1: art1delta (deletion, cell growth assay) PMID:25552606
- ash2: ash2delta (deletion, cell growth assay) PMID:37787768
- atf1: atf1delta (deletion, cell growth assay) PMID:37787768
- atg1: atg1delta (deletion, cell growth assay) PMID:15821139
- atg24: atg24delta (deletion, cell growth assay) PMID:37787768
- atp2: atp2delta (deletion, cell growth assay) PMID:37787768
- atp4: atp4delta (deletion, cell growth assay) PMID:37787768
- atp7: atp7delta (deletion, cell growth assay) PMID:37787768
- bdc1: bdc1delta (deletion, cell growth assay) PMID:37787768
- bst1: bst1delta (deletion, cell growth assay) PMID:37787768
- byr2: byr2delta (deletion, cell growth assay) PMID:15821139
- caf1: caf1delta (deletion, cell growth assay) PMID:25375137; caf1delta (deletion, cell growth assay) PMID:37787768
- cbp1: cbp1delta (deletion, cell growth assay) PMID:37787768
- cbs2: cbs2delta (deletion, cell growth assay) PMID:37787768
- ccc2: ccc2delta (deletion, cell growth assay) PMID:27168121
- ccq1: ccq1delta (deletion, cell growth assay) PMID:37787768
- cdk11: cdk11delta (deletion, cell growth assay) PMID:15821139
- cek1: cek1delta (deletion, cell growth assay) PMID:15821139
- cki3: cki3delta (deletion, cell growth assay) PMID:26525038
- ckk2: ckk2delta (deletion, cell growth assay) PMID:15821139; ckk2delta (deletion, cell growth assay) PMID:37787768
- coa3: coa3delta (deletion, cell growth assay) PMID:25552606
- coq9: coq9delta (deletion, cell growth assay) PMID:25552606
- cox17: cox17delta (deletion, cell growth assay) PMID:25552606
- cox5: cox5delta (deletion, cell growth assay) PMID:37787768
- cox9: cox9delta (deletion, cell growth assay) PMID:25552606
- cph1: cph1delta (deletion, cell growth assay) PMID:37787768
- csk1: csk1delta (deletion, cell growth assay) PMID:15821139
- csx1: csx1delta (deletion, cell growth assay) PMID:37787768
- cti1: cti1delta (deletion, cell growth assay) PMID:37787768
- cum1: cum1delta (deletion, cell growth assay) PMID:37787768
- cwf16 (splicing factor): cwf16delta (deletion, cell growth assay) PMID:37787768
- cyp9: cyp9delta (deletion, cell growth assay) PMID:37787768
- dcd1: dcd1delta (deletion, cell growth assay) PMID:37787768
- did4: did4delta (deletion, cell growth assay) PMID:37787768
- dip1: dip1delta (deletion, cell growth assay) PMID:37787768
- dsc1: dsc1delta (deletion, cell growth assay) PMID:37787768
- eap1: eap1delta (deletion, cell growth assay) PMID:37787768
- edc1: edc1delta (deletion, cell growth assay) PMID:27168121
- efr3: efr3delta (deletion, cell growth assay) PMID:25552606
- elp2: elp2delta (deletion, cell growth assay) PMID:37787768
- emc5: emc5delta (deletion, cell growth assay) PMID:27168121
- emc7: emc7delta (deletion, cell growth assay) PMID:25552606
- eme1: eme1delta (deletion, cell growth assay) PMID:37787768
- erd2: erd2delta (deletion, cell growth assay) PMID:37787768
- erg28 (Erg28 protein): erg28delta (deletion, cell growth assay) PMID:37787768
- erh1: erh1delta (deletion, cell growth assay) PMID:25552606
- erv29 (cargo receptor protein): erv29delta (deletion, cell growth assay) PMID:25552606
- flx1: flx1delta (deletion, cell growth assay) PMID:37787768
- fma1: fma1delta (deletion, cell growth assay) PMID:37787768
- for3: for3delta (deletion, cell growth assay) PMID:37787768
- ftp105: hid1delta (deletion, cell growth assay) PMID:34984977
- gap1: gap1delta (deletion, cell growth assay) PMID:37787768
- gar2: gar2delta (deletion, cell growth assay) PMID:37787768
- gbs1: gbs1delta (deletion, cell growth assay) PMID:25552606
- gcs1: gcs1delta (deletion, cell growth assay) PMID:25552606
- get2: get2delta (deletion, cell growth assay) PMID:25552606
- gga22: gga22delta (deletion, cell growth assay) PMID:25552606
- git3 (G-protein-coupled receptor Git3): git3delta (deletion, cell growth assay) PMID:37787768
- gsa1: gsa1delta (deletion, cell growth assay) PMID:37787768
- hac1: hac1delta (deletion, cell growth assay) PMID:37787768
- hal4: hal4delta (deletion, cell growth assay) PMID:15821139
- hhp1: hhp1delta (deletion, cell growth assay) PMID:25552606
- hhy1: hhy1delta (deletion, cell growth assay) PMID:37787768
- hip1: hip1delta (deletion, cell growth assay) PMID:37787768
- hpz2: hpz2delta (deletion, cell growth assay) PMID:37787768
- hri2: hri2delta (deletion, cell growth assay) PMID:15821139
- hst4: hst4delta (deletion, cell growth assay) PMID:25552606; hst4delta (deletion, cell growth assay) PMID:37787768
- icl1: icl1delta (deletion, cell growth assay) PMID:37787768
- idh1: idh1delta (deletion, cell growth assay) PMID:37787768
- iec3: iec3delta (deletion, cell growth assay) PMID:37787768
- ies6: ies6delta (deletion, cell growth assay) PMID:37787768
- ilv3: ilv3delta (deletion, cell growth assay) PMID:37787768
- ilv5: ilv5delta (deletion, cell growth assay) PMID:37787768; ilv5delta (deletion, cell growth assay) PMID:27168121
- ime4: ime4delta (deletion, cell growth assay) PMID:37787768
- ipk1: ipk1delta (deletion, cell growth assay) PMID:37787768
- ire1: ire1delta (deletion, cell growth assay) PMID:15821139
- ker1: ker1delta (deletion, cell growth assay) PMID:37787768
- kgd2: kgd2delta (deletion, cell growth assay) PMID:37787768
- kin1: kin1delta (deletion, cell growth assay) PMID:20624220
- lam3: lam3delta (deletion, cell growth assay) PMID:27168121
- lkh1: lkh1delta (deletion, cell growth assay) PMID:15821139
- lsm1: lsm1delta (deletion, cell growth assay) PMID:25552606; lsm1delta (deletion, cell growth assay) PMID:37787768
- lys4: lys4delta (deletion, cell growth assay) PMID:37787768
- mde3: mde3delta (deletion, cell growth assay) PMID:15821139
- met6: met6delta (deletion, cell growth assay) PMID:37787768
- meu10: meu10delta (deletion, cell growth assay) PMID:37787768
- mfc1: mfc1delta (deletion, cell growth assay) PMID:37787768
- mrpl39: mrpl39delta (deletion, cell growth assay) PMID:37787768
- mub1: mub1delta (deletion, cell growth assay) PMID:37787768
- mug165: mug165delta (deletion, cell growth assay) PMID:37787768
- mug72: mug72delta (deletion, cell growth assay) PMID:25552606
- mug8: mug8delta (deletion, cell growth assay) PMID:37787768
- naa20: naa20delta (deletion, cell growth assay) PMID:37787768
- ngg1: ngg1delta (deletion, cell growth assay) PMID:37787768
- npr2: npr2delta (deletion, cell growth assay) PMID:37787768
- nrd1: nrd1delta (deletion, cell growth assay) PMID:25375137
- nse5: nse5delta (deletion, cell growth assay) PMID:25552606
- oca3 (TPR repeat-containing protein Oca3): oca3delta (deletion, cell growth assay) PMID:25552606
- och1: och1delta (deletion, cell growth assay) PMID:27168121
- oga1: oga1delta (deletion, cell growth assay) PMID:37787768
- ogm1: ogm1delta (deletion, cell growth assay) PMID:37787768
- omh6: omh6delta (deletion, cell growth assay) PMID:27168121
- pab2: pab2delta (deletion, cell growth assay) PMID:37787768
- paf1: paf1delta (deletion, cell growth assay) PMID:37787768
- pan3 (poly(A)-specific ribonuclease complex subunit Pan3): pan3delta (deletion, cell growth assay) PMID:25375137
- pas1: pas1delta (deletion, cell growth assay) PMID:27168121
- pck1: pck1+ (wild_type, Knockdown, cell growth assay) PMID:10504305; pck1::ura4+ (disruption, Not assayed or wild type, cell growth assay) PMID:10504305
- pef1: pef1delta (deletion, cell growth assay) PMID:15821139
- pet117: pet117delta (deletion, cell growth assay) PMID:25552606
- pex1: pex1delta (deletion, cell growth assay) PMID:37787768
- pex13: pex13delta (deletion, cell growth assay) PMID:37787768
- pex14 (protein Pex14): pex14delta (deletion, cell growth assay) PMID:37787768
- pex19: pex19delta (deletion, cell growth assay) PMID:37787768
- pex8: pex8delta (deletion, cell growth assay) PMID:37787768
- pfd5: pfd5delta (deletion, cell growth assay) PMID:37787768
- pik3: pik3delta (deletion, cell growth assay) PMID:25552606
- pin1: pin1delta (deletion, cell growth assay) PMID:37787768
- pku80: pku80delta (deletion, cell growth assay) PMID:37787768
- plb3: plb3delta (deletion, cell growth assay) PMID:37787768
- pmc3: pmc3delta (deletion, cell growth assay) PMID:37787768
- pof3: pof3delta (deletion, cell growth assay) PMID:37787768
- pom1: pom1delta (deletion, cell growth assay) PMID:15821139; pom1delta (deletion, cell growth assay) PMID:37787768
- pop1: pop1delta (deletion, cell growth assay) PMID:25552606
- ppk15: ppk15delta (deletion, cell growth assay) PMID:15821139
- ppk18: ppk18delta (deletion, cell growth assay) PMID:15821139
- ppk22: ppk22delta (deletion, cell growth assay) PMID:15821139
- ppk29: ppk29delta (deletion, cell growth assay) PMID:15821139
- ppk3: ppk3delta (deletion, cell growth assay) PMID:15821139
- ppk33: ppk33delta (deletion, cell growth assay) PMID:15821139
- pps1: pps1delta (deletion, cell growth assay) PMID:17905925
- psg1: psg1delta (deletion, cell growth assay) PMID:37787768
- qcr9: qcr9delta (deletion, cell growth assay) PMID:37787768
- rad50: rad50delta (deletion, cell growth assay) PMID:37787768
- rga4: rga4delta (deletion, cell growth assay) PMID:37787768
- rgp1: rgp1delta (deletion, cell growth assay) PMID:37787768
- rho1: rho1-F40Y (amino_acid_mutation, Overexpression, cell growth assay) PMID:9372443; rho1-D121A (amino_acid_mutation, Overexpression, cell growth assay) PMID:9372443
- rng10: rng10delta (deletion, cell growth assay) PMID:27168121
- rpl1101: rpl1101delta (deletion, cell growth assay) PMID:37787768
- rpl1102: rpl1102delta (deletion, cell growth assay) PMID:37787768
- rpl39: rpl39delta (deletion, cell growth assay) PMID:37787768
- rps1101: rps1101delta (deletion, cell growth assay) PMID:37787768
- rps23: rps23delta (deletion, cell growth assay) PMID:37787768
- rrp2: rrp2delta (deletion, cell growth assay) PMID:37787768
- rsa3: rsa3delta (deletion, cell growth assay) PMID:37787768
- ser1: ser1delta (deletion, cell growth assay) PMID:25552606
- sft2: sft2delta (deletion, cell growth assay) PMID:37787768
- shk2: shk2delta (deletion, cell growth assay) PMID:15821139
- shm1: shm1delta (deletion, cell growth assay) PMID:37787768
- sir1: sir1delta (deletion, cell growth assay) PMID:37787768
- ski2: ski2delta (deletion, cell growth assay) PMID:37787768
- smi1: smi1-1 (amino_acid_mutation, Not assayed or wild type, cell growth assay) PMID:34910579
- snr1: snr1delta (deletion, cell growth assay) PMID:37787768
- spo4 (serine/threonine protein kinase (DDK family) Spo4): spo4delta (deletion, cell growth assay) PMID:15821139
- SPOM_SPAC1687.08: SPAC1687.08delta (deletion, cell growth assay) PMID:37787768
- SPOM_SPAC186.07C: SPAC186.07cdelta (deletion, cell growth assay) PMID:37787768
- SPOM_SPAC27E2.03C: ola1delta (deletion, cell growth assay) PMID:37787768
- SPOM_SPAC27E2.11C (Schizosaccharomyces specific protein): SPAC27E2.11cdelta (deletion, cell growth assay) PMID:37787768
- SPOM_SPAP8A3.07C: aro3delta (deletion, cell growth assay) PMID:37787768
- SPOM_SPBC1703.13C: mir1delta (deletion, cell growth assay) PMID:37787768
- SPOM_SPBC1861.05: SPBC1861.05delta (deletion, cell growth assay) PMID:37787768
- SPOM_SPBC21B10.15: SPBC21B10.15delta (deletion, cell growth assay) PMID:25552606
- SPOM_SPBC56F2.05C: SPBC56F2.05cdelta (deletion, cell growth assay) PMID:37787768
- SPOM_SPBPB2B2.14C: SPBPB2B2.14cdelta (deletion, cell growth assay) PMID:37787768
- SPOM_SPCC1259.16: SPCC1259.16delta (deletion, cell growth assay) PMID:25552606
- SPOM_SPNCRNA.1670 (ncRNA): SPNCRNA.1670delta (deletion, cell growth assay) PMID:34984977
- spt6: spt6delta (deletion, cell growth assay) PMID:37787768
- srb11 (cyclin CycC-like Srb mediator subunit Srb11): srb11delta (deletion, cell growth assay) PMID:37787768
- srk1: srk1delta (deletion, cell growth assay) PMID:15821139
- ssn6 (transcriptional corepressor Ssn6): ssn6delta (deletion, cell growth assay) PMID:37787768
- sts5: mok2- (unknown, Not assayed or wild type, cell growth assay) PMID:10087262
- sur2: sur2delta (deletion, cell growth assay) PMID:37787768
- svf1: svf1delta (deletion, cell growth assay) PMID:37787768
- tac1: tac1delta (deletion, cell growth assay) PMID:37787768
- tdh1: tdh1delta (deletion, cell growth assay) PMID:37787768
- thi4: thi4delta (deletion, cell growth assay) PMID:37787768
- tip41: tip41delta (deletion, cell growth assay) PMID:25552606
- tlg2: tlg2delta (deletion, cell growth assay) PMID:37787768
- toe1: toe1delta (deletion, cell growth assay) PMID:37787768
- trx1: trx1delta (deletion, cell growth assay) PMID:25552606
- ubc7: ubc7delta (deletion, cell growth assay) PMID:25552606
- ubp15: ubp15delta (deletion, cell growth assay) PMID:26412298
- ubp4: ubp4delta (deletion, cell growth assay) PMID:26412298
- ubp5: ubp5delta (deletion, cell growth assay) PMID:26412298
- ura1: ura1delta (deletion, cell growth assay) PMID:23555823
- ura4: ura4delta (deletion, cell growth assay) PMID:23555823
- vcx1 (CaCA proton/calcium exchanger): vcx1delta (deletion, cell growth assay) PMID:25552606
- vma21: vma21delta (deletion, cell growth assay) PMID:25552606
- vps15: vps15delta (deletion, cell growth assay) PMID:25552606
- wee1: wee1delta (deletion, cell growth assay) PMID:15821139
- win1: win1delta (deletion, cell growth assay) PMID:15821139
- wis1 (mitogen-activated protein kinase kinase Wis1): wis1delta (deletion, cell growth assay) PMID:15821139
- wis4: wis4delta (deletion, cell growth assay) PMID:15821139
- yam8: yam8delta (deletion, cell growth assay) PMID:11016847; ehs1-1 (amino_acid_mutation, Not assayed or wild type, cell growth assay) PMID:11016847
- zrt1: zrt1delta (deletion, cell growth assay) PMID:25552606; zrt1delta (deletion, cell growth assay) PMID:37787768

Identifier: FYPO:0001188
Synonyms: hypersensitive to Calcofluor White; sensitive to Calcofluor White during vegetative growth
Parent terms: is a increased sensitivity to chemical during vegetative growth
